microRNA set: ZNF880
Species: Homo sapiens
Database: miEAA, NPInter mature

microRNAs (4):
- hsa-miR-23a-3p
- hsa-miR-23b-3p
- hsa-miR-302f
- hsa-miR-668-3p
